ETV3L (ETS variant transcription factor 3 like)
Homo sapiens, ChEA3 tissue library, cervix

Content: genes co-expressed with the factor in samples of this tissue

Co-expressed genes (300):
RP11-367O10.1 KLHL2P1 RP11-478C6.5 CTB-60B18.23 RP11-561N12.5 RP11-281O15.7 RP11-561N12.2 RP11-613H2.3 RP11-429H5.1 RPLP0P11 BLOC1S2P1 RP11-1070B7.2 HTR1B UBE2V2P1 RP11-462H3.2 PSMC1P11 AC005740.3 AC021021.1 MTCO1P28 SUMO1P4 WIF1 LRRC10B TIMM17BP1 RP11-420O16.2 RPL7L1P11
CTD-2325K12.1 CTSE NUP58P1 RP11-775B15.3 LEUTX IGHEP1 TAS2R60 GTF2IP6 DUX4L51 POU4F1 MAPK6P4 SPRR4 RP11-295P22.2 CENPVL3 RP11-678G14.5 HM190170.1 SERPINB2 UBE2NP1 IGBP1P3 CYCSP25 FERMT1 RBM46 RP11-403B2.10 HNRNPA3P1 CTB-60B18.15
H2AZP5 RP4-570O12.2 HYAL6P BTBD10P1 NETO1 GYG1P1 BTBD7P2 HMGB3P30 NDUFA5P5 RP11-536C10.11 RP11-162D9.1 RP3-508D13.1 ESX1 CYP26C1 RP11-196I18.3 RP11-83M16.3 FAM187B MRGPRX3 ZNF72BP VSTM2L QRFPR SLC16A1P1 RP11-521P1.1 ZNF735 PCDHA11
KRTAP4-8 RP1-107N3.1 OVOL2 PSPC1P2 GPAT2 XIRP2 DSTNP4 RP11-61F5.1 PRSS1 RP1-273G13.2 CYGB TUBB7P MMP1 RAB38 S100A14 ACTR3BP2 GABRA5 CTSLP1 RSPO4 RNASE9 GYG1P3 RP11-218E15.1 SFTPD CTD-2576D5.3 ZNF878
CNN2P4 BMS1P13 AC004556.1 PRR18 OR2T8 RP11-738O11.9 FGFBP1 RP11-382F24.1 LAMA3 BNIP3P4 ZNF732 KRT6A NKX2-4 SERPINA2 ANKRD20A10P RP11-403B2.3 RP11-85G20.2 OXGR1 E2F6P3 RP11-60C6.5 STEAP1B NF1P4 LHX1 FAM47DP AC008522.1
DUX4L34 RP11-529A4.12 HCG4 PDCL3P3 FAM3C2P KCNQ5 LCE3E RP13-88F20.1 OR5T1 HMGA1P1 DEFB4B PSMC1P9 ALDH1A3 TGFA RP11-412B14.2 HNRNPFP1 RFPL3 PRELID3BP3 RP11-54D18.4 HNRNPA1P8 CTSC OR3D1P AC008268.2 KRTAP4-5 KRT18P14
CTC-454I21.3 BNC1 C1orf116 SERPINB5 EEF1GP2 RPL36AP15 RIPPLY2 CDH3 GCK RP11-420K14.3 TXNP5 MIX23P1 EFNB2 ADGRF4 GJB2 CTCFL FST PCDHAC1 AJAP1 PTHLH STEAP1 HNRNPUL2 FBXL21P RP11-402P6.5 TFPI2
RPSAP5 ZBED2 PLPPR5 ARB2BP TUBAL3 FLRT3 HMGN2P31 THBS1 LAMC2 AC097711.1 SETP7 KDF1 SLC66A1LP AD000091.3 TLE1P1 PRNP EVA1A KRT19P1 INPP4B ZDHHC20P4 ACTG1P11 ACTG1P2 OSTF1P1 MTSS1 TRBV13
TBX18 RP11-432N13.2 MOB3B CST6 LRRC8C PTPRZ1 CTD-2611O12.6 RP11-1348G14.7 RP11-407A16.1 HMGA2 SLC2A9 EPCAM GSTP1 CPNE4 GALNT3 EMB ELAVL2 S100A2 ARL4C SOX15 BEX1 RPL7P22 HTR7 RP11-382N13.3 NPBWR1
AREG CDC50B PNLIPRP3 BNIP3P15 ITGA6 SNX6P1 RPL7AP28 TNS4 UBTFL5 COL22A1 HSPE1P3 RBPMS2P1 SERPINB7 HMGB3P2 SERBP1P2 CLDN7 MYO1B DHX9P1 FCF1 EPHB2 RPS26P4 SOX30 DCBLD2 BEX2 RP11-746P2.3
ACTBL2 COL17A1 F3 SH2D5 KHSRPP1 MATN3 ABC13-47656900H15.1 P2RY2 PPIAL4C PPIAP9 ACTR2 PTPN1 CAMK2N1 CTC-447K7.1 CTSV RPIAP1 NKX1-2 PCDHB17P KLF7 EEF1A1P1 PPP1R14C HNRNPA1P33 RP11-183E9.2 PHYHIPL PTBP3
GTF2A1 MYH16 NHLRC1 APCDD1L NPM1P47 RP11-402P6.12 HNRNPA1P26 RP11-154D3.1 RAD23B CXCL1 FGF5 EIF3IP1 BCRP4 RGS20 TSEN15P1 GPS2P2 PCDHGC4 TRNP1 STK39 MBOAT2 GS1-44D20.1 NECAP1P1 B3GNT5 TSPAN1 LPCAT2BP
